# ganglioside GT1b binding (GO:1905576)

Organism: Mus musculus
Source: miEAA, GO Annotations indirect mature

microRNAs (2):
mmu-miR-30e-5p, mmu-miR-181a-5p
